Prion pathway
Homo sapiens, Enrichr library BioPlanet 2019

Set type: genes taking part in a curated pathway
Resource: https://tripod.nih.gov/bioplanet/

Genes (21):
- LAMA5 (laminin subunit alpha 5)
- HSPA5 (heat shock protein family A (Hsp70) member 5)
- LAMA2 (laminin subunit alpha 2)
- GFAP (glial fibrillary acidic protein)
- DNAJB1P1 (DNAJB1 pseudogene 1)
- LAMB3 (laminin subunit beta 3)
- LAMB1 (laminin subunit beta 1)
- NFE2L2 (NFE2 like bZIP transcription factor 2)
- LAMC1 (laminin subunit gamma 1)
- LAMC3 (laminin subunit gamma 3)
- PRNP (prion protein (Kanno blood group))
- LAMA4 (laminin subunit alpha 4)
- LAMA1 (laminin subunit alpha 1)
- LAMA3 (laminin subunit alpha 3)
- DNAJB1 (DnaJ heat shock protein family (Hsp40) member B1)
- RPSA (ribosomal protein SA)
- APLP1 (amyloid beta precursor like protein 1)
- LAMC2 (laminin subunit gamma 2)
- DNAJB6 (DnaJ heat shock protein family (Hsp40) member B6)
- BCL2 (BCL2 apoptosis regulator)
- LAMB2 (laminin subunit beta 2)
